Organism: Danio rerio
Source: Gene Ontology annotations
Aspect: molecular function
Evidence codes: IBA biological aspect of ancestor; IEA electronic annotation; ISS sequence or structural similarity

Genes annotated directly (11):
- cnot7 (CCR4-NOT transcription complex, subunit 7): enables, ISS
- dis3 (DIS3 exosome endoribonuclease and 3'-5' exoribonuclease): enables, IEA
- dis3l (DIS3 like exosome 3'-5' exoribonuclease): enables, ISS; IBA; IEA
- dis3l2 (DIS3 like 3'-5' exoribonuclease 2): enables, IEA; IBA
- exosc10 (exosome component 10): enables, IEA; IBA
- isg20: enables, IEA
- parn (poly(A)-specific ribonuclease (deadenylation nuclease)): enables, IBA
- rexo2: enables, IEA; IBA
- slc52a2 (solute carrier family 52 member 2): enables, IEA
- toe1: enables, IBA
- usb1 (U6 snRNA biogenesis 1): enables, ISS; IEA

Further genes annotated to more specific terms (6):
noctb, pan2, cnot6l, cnot6a, nocta, pde12

GO term: 3'-5'-RNA exonuclease activity
Catalysis of the sequential cleavage of mononucleotides from a free 3' terminus of an RNA molecule.
Identifier: GO:0000175
Synonyms: 3'-5' exoribonuclease activity; 3'-5'-exoribonuclease activity
Parent terms: is a 3'-5' exonuclease activity; is a RNA exonuclease activity, producing 5'-phosphomonoesters
Child terms with annotated genes: poly(A)-specific ribonuclease activity (8); exoribonuclease II activity (1); poly(U)-specific exoribonuclease activity, producing 3' uridine cyclic phosphate ends (1)
